GRN-related frontotemporal dementia
Homo sapiens, Enrichr library DisGeNET

Set type: genes associated with a disease
Resource: https://www.disgenet.org

Genes (65):
- SEPTIN11
- APOE (apolipoprotein E)
- APP (amyloid beta precursor protein)
- ATXN2 (ataxin 2)
- BAG1 (BAG cochaperone 1)
- BDNF (brain derived neurotrophic factor)
- C9orf72 (C9orf72-SMCR8 complex subunit)
- CCL2 (C-C motif chemokine ligand 2)
- CCL8 (C-C motif chemokine ligand 8)
- CDC7 (cell division cycle 7)
- CHMP2B (charged multivesicular body protein 2B)
- CSF2 (colony stimulating factor 2)
- CST3 (cystatin C)
- DCTN4 (dynactin subunit 4)
- DCUN1D1 (defective in cullin neddylation 1 domain containing 1)
- FNDC3A (fibronectin type III domain containing 3A)
- FOXP2 (forkhead box P2)
- FUS (FUS DNA/RNA binding protein)
- GRN (granulin precursor)
- GTF2H1 (general transcription factor IIH subunit 1)
- HNRNPA1 (heterogeneous nuclear ribonucleoprotein A1)
- HNRNPA1P10 (heterogeneous nuclear ribonucleoprotein A1 pseudogene 10)
- HNRNPA3 (heterogeneous nuclear ribonucleoprotein A3)
- IGFALS (insulin like growth factor binding protein acid labile subunit)
- INA (internexin neuronal intermediate filament protein alpha)
- KHDRBS1 (KH RNA binding domain containing, signal transduction associated 1)
- LAMC2 (laminin subunit gamma 2)
- LRRK2 (leucine rich repeat kinase 2)
- LSM2 (LSM2 homolog, U6 small nuclear RNA and mRNA degradation associated)
- MAK16 (MAK16 homolog)
- MAPT (microtubule associated protein tau)
- MATR3 (matrin 3)
- MIR590 (microRNA 590)
- NELFE (negative elongation factor complex member E)
- NOS3 (nitric oxide synthase 3)
- NUP62 (nucleoporin 62)
- OPTN (optineurin)
- PCBP2 (poly(rC) binding protein 2)
- PFN1 (profilin 1)
- PIN1 (peptidylprolyl cis/trans isomerase, NIMA-interacting 1)
- PNO1 (partner of NOB1 homolog)
- PPA1 (inorganic pyrophosphatase 1)
- PRMT8 (protein arginine methyltransferase 8)
- PRNP (prion protein (Kanno blood group))
- PSEN1 (presenilin 1)
- PSEN2 (presenilin 2)
- PTBP1 (polypyrimidine tract binding protein 1)
- RBMS3 (RNA binding motif single stranded interacting protein 3)
- RIMS2 (regulating synaptic membrane exocytosis 2)
- RRM2 (ribonucleotide reductase regulatory subunit M2)
- SLPI (secretory leukocyte peptidase inhibitor)
- SOD1 (superoxide dismutase 1)
- SOSTDC1 (sclerostin domain containing 1)
- SQSTM1 (sequestosome 1)
- SRRM2 (serine/arginine repetitive matrix 2)
- TAF15 (TATA-box binding protein associated factor 15)
- TARDBP (TAR DNA binding protein)
- TBK1 (TANK binding kinase 1)
- TMEM106B (transmembrane protein 106B)
- TREM2 (triggering receptor expressed on myeloid cells 2)
- UBAP1 (ubiquitin associated protein 1)
- UBQLN2 (ubiquilin 2)
- VCP (valosin containing protein)
- VEGFA (vascular endothelial growth factor A)
- VSNL1 (visinin like 1)
